positive regulation of ammonia assimilation cycle
Mus musculus, Gene Ontology annotations

Any process that activates or increases the frequency, rate or extent of ammonia assimilation cycle.

Identifier: GO:2001250
Synonyms: positive regulation of glutamate metabolic process via glutamine and ammonia; positive regulation of glutamate metabolism via glutamine and ammonia
Parent terms: is a positive regulation of amino acid metabolic process; is a positive regulation of nitrogen utilization; is a positive regulation of small molecule metabolic process; is a regulation of ammonia assimilation cycle
Regulates: positively regulates ammonia assimilation cycle
Aspect: biological process
Evidence codes: IMP mutant phenotype

Genes annotated directly (1):
- Nr1h4 (nuclear receptor subfamily 1, group H, member 4): involved in, IMP PMID:21757002
